Rbm26
Mus musculus, miEAA, NPInter mature

microRNAs (7):
mmu-miR-101b-3p, mmu-miR-128-3p, mmu-miR-27a-3p, mmu-miR-27b-3p, mmu-miR-466f-3p, mmu-miR-582-3p, mmu-miR-742-3p
